# mmu-miR-21a-5p

Organism: Mus musculus
Source: RegNetwork

Targets (275):
Unc13b Rabgap1l Pah Eif2ak4 Caap1 Btg2 Stag2 Ski Il2 Arhgap24 Crybg2 Kcna1 Fasl Sox5 Adgrg2 Rnf103 Ralgps1 Dgkk Dnttip1 Satb2 A630012P03Rik Rnf20 Rbm25 Rnf24 Ppp1r3a
Tbx2 Zbtb47 Elovl7 Srsf3 Trim33 Map3k1 Tanc1 Rtkn2 Wfdc13 Tgfbr2 Cnnm1 Phf6 Zcchc3 Spry1 A830018L16Rik Itgav Cep120 Unc45b Pfkm Hnrnph3 Rbms1 Gbp5 Spry2 Orai1 Lin28b
Fbxo11 Srsf5 Ccl3 Phox2b Yap1 Usp24 Sntg1 Chd7 Gjb6 Epha4 Yod1 Sdk1 Gata2 Sox6 Fubp1 Mccc2 Armcx5 Dmrtc2 Smad7 Krit1 Foxg1 Vegfc St6galnac5 Jag1 Paip2b
Csnk2a1 Lrrc57 Spata9 Pccb Dnaja1 Pcna Irf2bpl Pag1 Tagap1 Hpgd Nfia Zfp704 Acvr2a Pcsk6 Cpeb3 Nup98 Prkca Pdcd4 Dmrtc1c1 Xiap Phaf1 Matn2 Pdha1 Braf Srsf9
Prpf4b Npas3 Tfg Mtap Cadm1 Svep1 Gldc Ccdc14 Zdhhc13 Samd8 F3 Plag1 Epgn Rbpj St6galnac3 Ankrd55 Rbmx2 Tssk2 Kbtbd7 Cgref1 Klf6 Nipsnap2 Tmem106c Dazl Pik3r1
Usp19 Armcx1 Pou2f1 Cntfr Bltp2 Lipk Vrk2 Mblac2 Cpne4 Dnajc16 Skp2 Srp54a Brd1 Tbc1d15 H2az1 Pspc1 Shprh Tnks Rimbp3 Sgf29 Zfp219 Notch2 Figla Ube2d3 Suco
Zfp280d Elf2 Ntf3 Arl6 Rtn4 Carmil1 Mindy2 Tnrc6b Adcy9 Ip6k2 Hspa14 Pbrm1 Ssr1 Mapk10 Ppara Unkl Atxn7l3b Timp3 Hnrnpa3 Rasgrp1 Zfp367 Tsc22d2 Wwp1 Alx1 Slc30a10
Caskin1 Il21 Glcci1 Acvr1c Thbd Sox2 Dnaja2 Pla2g4e E130308A19Rik Fmn1 Mid1ip1 Klhl42 Plekha1 Mprip Pan3 Glis2 Cdc25a Mbnl1 Nfib Adcy2 Rab11a Slc35a1 Tmeff1 Smim10l2a Tiam1
Il33 Lemd3 Peli1 Eif2a Vcl Kdm7a Tmem144 Postn Gramd2b Pcbp2 Cnot8 Sec24c Bag3 Srl Fbxo28 Vmp1 Rab9 Nudcd2 Gid4 Armc8 Mynn Ppp1r3b Cript Pcbp1 Reck
Smcp Far2 Ywhah Nol4 Dnajb4 Mbnl3 Prox1 Slmap Fgd4 Tgfbi Uspl1 Ccl22 Pten Cbx4 Zdhhc16 Vps36 4932414N04Rik Pitx2 Suz12 1810055G02Rik Psrc1 Ccl1 Rmnd5a Fnip1 Sparc
Cd44 Cd2ap Arhgef12 Taf1 Adk Xkr6 Uimc1 Nfat5 Nectin3 Gng2 Rspo2 Ubr1 Tmem68 Bcl7a Il12a Mrpl9 Map2k3 Ncor1 R3hdm1 Scml2 Tmem170 Tomm40 Zfta Pja2 Rnf180
